Structure: sperm
Species: Danio rerio
Database: Alliance of Genome Resources curated wild-type expression
Description: A mature male germ cell that develops from a spermatid.
Identifier: ZFA:0009006
Synonyms: sperm cell; spermatozoid; spermatozoon
Parent terms: is a germ line cell
Aspect: zebrafish anatomy

Genes expressed here (11):
- btr22 (bloodthirsty-related gene family, member 22): (Adult, RT-PCR) PMID:25542153
- clasp2 (cytoplasmic linker associated protein 2): (Adult, RNA in situ) PMID:38066968
- cngk (cyclic nucleotide-gated potassium channel): (Adult, western) PMID:26650356
- dcst1 (DC-STAMP domain containing 1): (Adult, western) PMID:35393517
- dcst2 (DC-STAMP domain containing 2): (Adult, immunohistochemistry) PMID:35047514; (Adult, immunohistochemistry) PMID:35393517; 2 more
- ddx4 (DEAD-box helicase 4): (Adult, immunohistochemistry) PMID:20862221
- hsf5 (heat shock transcription factor 5): (Adult, immunohistochemistry) PMID:30566854
- insl3 (insulin like 3): (Adult, immunohistochemistry) PMID:38791457
- paqr7b (progestin and adipoQ receptor family member VII, b): (Juvenile:Days 45-89, immunohistochemistry) PMID:18957293
- phc2a (polyhomeotic homolog 2a (Drosophila)): (Adult, RNA in situ) PMID:29985950
- trpv1 (transient receptor potential cation channel, subfamily V, member 1): (Adult, immunohistochemistry) PMID:32251938; (Adult, western) PMID:32251938
